Organism: Saccharomyces cerevisiae S288C
Source: Gene Ontology annotations
Aspect: biological process
Evidence codes: IBA biological aspect of ancestor; IMP mutant phenotype

Genes annotated directly (5):
- MGM101 (Mgm101p): involved in, IMP PMID:22027892
- MSH1: involved in, IMP PMID:1334021; IBA
- RAD51 (recombinase RAD51): involved in, IMP PMID:26540255
- RAD52 (recombinase RAD52): involved in, IMP PMID:26540255
- RAD59 (Rad59p): involved in, IMP PMID:26540255

GO term: mitochondrial DNA repair
The process of restoring mitochondrial DNA after damage.
Identifier: GO:0043504
Parent terms: is a DNA repair; is a mitochondrial DNA metabolic process
